# platelet dense granule organization

Organism: Homo sapiens
Source: Harmonizome dataset GO Biological Process Annotations 2023
Set type: biological process
Association: gene-biological process associations from curated gene annotations
Measurement: association by literature curation

A process that is carried out at the cellular level which results in the assembly, arrangement of constituent parts, or disassembly of a platelet dense granule. A platelet dense granule is an electron-dense granule occurring in blood platelets that stores and secretes adenosine nucleotides and serotonin. They contain a highly condensed core consisting of serotonin, histamine, calcium, magnesium, ATP, ADP, pyrophosphate and membrane lysosomal proteins. (Gene Ontology, GO_0060155)

Genes (23):
HPS6, AP3M1, DTNBP1, AP3D1, AP3B1, BLOC1S2, AP3S2, AP1S3, AP1S2, F2RL3, AP3S1, AP1B1, ABCA1, AP1S1, HPS1, AP1G1, HPS5, HPS3, F2R, HPS4, AP1M1, BLOC1S1, BLOC1S3

Link: http://amigo.geneontology.org/amigo/term/GO_0060155
